# positive regulation of natural killer cell mediated immunity

Organism: Homo sapiens
Source: Harmonizome dataset GO Biological Process Annotations 2023
Set type: biological process
Association: gene-biological process associations from curated gene annotations
Measurement: association by literature curation

Any process that activates or increases the frequency, rate, or extent of natural killer cell mediated immunity. (Gene Ontology, GO_0002717)

Genes (25):
- CADM1 (cell adhesion molecule 1)
- HLA-G (major histocompatibility complex, class I, G)
- PVR (PVR cell adhesion molecule)
- KIR2DL4 (killer cell immunoglobulin like receptor, two Ig domains and long cytoplasmic tail 4)
- SLAMF6 (SLAM family member 6)
- RASGRP1 (RAS guanyl releasing protein 1)
- IL12A (interleukin 12A)
- CD160 (CD160 molecule)
- NCR3 (natural cytotoxicity triggering receptor 3)
- NECTIN2 (nectin cell adhesion molecule 2)
- LAMP1 (lysosome associated membrane protein 1)
- AP1G1 (adaptor related protein complex 1 subunit gamma 1)
- KLRC3 (killer cell lectin like receptor C3)
- CD226 (CD226 molecule)
- KLRC2 (killer cell lectin like receptor C2)
- RAET1E (retinoic acid early transcript 1E)
- RAET1G (retinoic acid early transcript 1G)
- KLRC4 (killer cell lectin like receptor C4)
- IL21 (interleukin 21)
- CRTAM (cytotoxic and regulatory T cell molecule)
- HLA-F (major histocompatibility complex, class I, F)
- KLRK1 (killer cell lectin like receptor K1)
- SH2D1B (SH2 domain containing 1B)
- HLA-E (major histocompatibility complex, class I, E)
- KLRD1 (killer cell lectin like receptor D1)

Link: http://amigo.geneontology.org/amigo/term/GO_0002717
